Organism: Dictyostelium discoideum
Source: Gene Ontology annotations
Aspect: biological process
Evidence codes: IEA electronic annotation; IMP mutant phenotype

Genes annotated directly (1):
- DDB_G0271806 (RapGAP/RanGAP domain-containing protein): involved in, IMP PMID:19284976; IEA

Genes annotated directly: involved in, IEA (10):
DDB_G0282943, DDB_G0284825, rapgap1, DDB_G0284065, rapgapB, DDB_G0291510, DDB_G0281809, DDB_G0276549, DDB_G0283057, DDB_G0280527

Further genes annotated to more specific terms (43):
- DDB_G0290771 (Arf guanyl-nucleotide exchange factor)
- aprA (PhoPQ-activated pathogenicity-related protein)
- gacG (RhoGAP domain-containing protein)
- zizC (DOCK family protein)
- gxcN (RhoGEF domain-containing protein)
- gbpC (DEP domain-containing protein)
- DDB_G0267588 (hypothetical protein)
- grlL (G-protein-coupled receptor family 3 protein 11)
- rdiB (rho GDP-dissociation inhibitor-like protein)
- zizA (DOCK family protein)
- pten (3-phosphatidylinositol 3-phosphatase)
- ngap (C2 domain-containing protein)
- secG (Arf guanyl-nucleotide exchange factor)
- rapA (Ras GTPase)
- DDB_G0290369 (Arf guanyl-nucleotide exchange factor)
- DDB_G0293044 (hypothetical protein)
- DDB_G0273831 (SEC7-like domain-containing protein)
- pdeD (beta-lactamase domain-containing protein)
- cnrN (C2 tensin-type domain-containing protein)
- gefH (Ras guanine nucleotide exchange factor)
- myoM (Rac guanyl-nucleotide exchange factor)
- piaA (cytosolic regulator of adenylate cyclase)
- pkgB (SGK family protein kinase)
- DDB_G0292036 (hypothetical protein)
- gpbA (G protein b)
- DDB_G0273101 (SEC7-like domain-containing protein)
- pkbA (AKT family protein kinase)
- DDB_G0272486 (Arf guanyl-nucleotide exchange factor)
- gefA (Ras guanine nucleotide exchange factor)
- DDB_G0280955 (RabGAP/TBC domain-containing protein)
- DDB_G0282055 (C2 domain-containing protein)
- zizB (DOCK family protein)
- nfaA (Ras GTPase activation domain-containing protein)
- DDB_G0280221 (C2 calcium-dependent membrane targeting domain-containing protein)
- DDB_G0267776 (hypothetical protein)
- rdiA (hypothetical protein)
- Dd5P4 (RhoGAP domain-containing protein)
- gxcA (IQ calmodulin-binding domain-containing protein)
- DG1105 (armadillo-like helical domain-containing protein)
- DDB_G0279241 (Arf guanyl-nucleotide exchange factor)
- xacA (RhoGAP domain-containing protein)
- zizD (DOCK family protein)
- DDB_G0288977 (IQGAP-related protein)

GO term: regulation of small GTPase mediated signal transduction
Any process that modulates the frequency, rate or extent of small GTPase mediated signal transduction.
Identifier: GO:0051056
Synonyms: regulation of small GTPase-mediated signal transduction
Parent terms: is a regulation of intracellular signal transduction
Regulates: regulates small GTPase-mediated signal transduction
Child terms with annotated genes: regulation of ARF protein signal transduction (7); regulation of Rab protein signal transduction (3); regulation of Rap protein signal transduction (1); regulation of Rac protein signal transduction (3); regulation of Rho protein signal transduction (8); regulation of Ras protein signal transduction (23); positive regulation of small GTPase mediated signal transduction (8); negative regulation of small GTPase mediated signal transduction (13)
